Gene list: NFKB1
Organism: Homo sapiens
Source: Harmonizome dataset JASPAR Predicted Human Transcription Factor Targets 2025
Set type: transcription factor
Association: target gene-transcription factor associations predicted using known transcription factor binding site motifs
Measurement: association by computational motif search
nuclear factor of kappa light polypeptide gene enhancer in B-cells 1. This gene encodes a 105 kD protein which can undergo cotranslational processing by the 26S proteasome to produce a 50 kD protein. The 105 kD protein is a Rel protein-specific transcription inhibitor and the 50 kD protein is a DNA binding subunit of the NF-kappa-B (NFKB) protein complex. NFKB is a transcription regulator that is activated by various intra- and extra-cellular stimuli such as cytokines, oxidant-free radicals, ultraviolet irradiation, and bacterial or viral products. Activated NFKB translocates into the nucleus and stimulates the expression of genes involved in a wide variety of biological functions. Inappropriate activation of NFKB has been associated with a number of inflammatory diseases while persistent inhibition of NFKB leads to inappropriate immune cell development or delayed cell growth. Two transcript variants encoding different isoforms have been found for this gene. [provided by RefSeq, Sep 2009] (NCBI Entrez Gene Database, 4790)
Link: https://ncbi.nlm.nih.gov/gene/4790

Genes (2500):
H4C15 NCAPG2 POTEB3 ASMTL PRPH2 OPN1MW3 IL3RA SHOX LEPROT KLHL17 NOC2L FARP2 CHRNG SUMO2 CSNK2A2 LGALS7B B4GALT1 PDZD2 RNF103-CHMP3 SPIB SPNS1 CASZ1 KCNH8 CD99 EGFL7
SMIM44 TRIM28 DPF1 WIZ TDRD10 SHE CHST6 BGLAP VEZF1 SLC25A6 FAM25G SCML2 PRR20E S100A10 MMD BIK PNMA5 PPAN-P2RY11 PRSS21 CDPF1 STK4 GJC2 HHATL PKN1 CTRB2
H3C7 DDTL MRI1 HMGXB4 KIF17 SESN2 FMNL3 SMPD3 SLC8A2 KCNN1 DLGAP3 CACNA2D3 LILRB5 CNKSR3 ANXA6 KLHL6 AK8 MMP23B SERINC5 GALNS GLIS1 SCAF1 RASA4 RASA4B ST20-MTHFS
GP1BA IL9R DMWD UPF2 FSCN3 SNAPC4 TUBB8 ZFPM1 SLCO5A1 ADAMTSL5 ZBTB46 TGFB1 TANK SHKBP1 NAV1 EMP3 CSP2 LY75-CD302 GJD3 C1D RND1 MEPCE ING3 FGF16 CYFIP1
ZNF761 BEX2 RBM14-RBM4 KCNC3 WIPF1 TUBB CDH22 PRKCG CHST3 NPPC DOK7 SCO2 SIRT6 POLR2J3 TMEM220 PTPMT1 GUCY1A2 SIGLEC14 TSTD1 ECM1 LILRA6 UBL4A RAB22A RBM15 PRSS22
PBX2 C2CD4C RRAGC TNNI3 PHKA2 SH3RF1 ZNF433 FZR1 TPCN2 ZNF124 MMAB GNG4 ORAI3 TERT SLC39A13-AS1 ASF1B SLC7A8 MRPL41 RRM2B CCDC93 RPL15 PPP1R9B ANKK1 UBXN7 ABHD3
LONP1 UBE2E1 MISP RRAS AKT3 GALNT9 MAP4K2 IFNGR2 SOCS3 FADS2 GID8 OXTR SLC6A20 SNRPD2 VMA22 ZNF821 REL CXCL3 CDH17 NRTN CTBP1 TAOK3 FAM151A NIBAN1 S1PR5
ANP32B MMP9 GPRIN1 CCDC57 RNF31 TMEM167B NDRG2 KRT18 NLRP2 SMG7 HOXD11 CXCL2 CREB1 ZNF496 TUBB8B BAIAP2 NBPF10 SLC16A5 PPP2R5D EVA1B HOXA7 UBXN1 RAB43 PTPRK PITPNM3
POC1B-GALNT4 CABP2 HJURP MUC17 EHMT1 IL11 MLLT1 HNRNPC MAPK11 CCNI RNASE1 UCK1 MCM7 ARHGAP9 TXN2 POLR1D PRKD2 PLAGL1 GPHRA SLC2A1 MYO1E ZNRD2 FBN3 TNFRSF6B SHMT2
SPSB3 PROKR2 NBPF8 GGT7 GLIPR2 ACTA1 NLRP3 BEX4 SLC1A2 EGR4 GTF2IRD2B OXCT2 RC3H2 RCAN1 DUSP28 MMP28 FSTL1 PTCHD1 WASHC1 OSGIN1 ANKRD24 STAT5B ARHGAP36 MTRR SLC6A4
RAB11FIP1 ALAD LINC02762 AGTPBP1 SHCBP1L COX4I2 ARHGEF3 ATP8B1 KLC3 SLC35B2 MTA2 CCDC85A GOLM1 CCDC167 METRN MARK4 STK24 CLSPN KIAA0319L LRRC32 EPHB3 E2F7 ARMC12 PAQR9 KCND1
SIGLEC10 MSI1 FAM174C SLC25A37 TCF3 SBSN SFSWAP SCGB3A1 EFEMP1 S100A9 ESAM NPTX1 POTEB NUAK1 CCDC169-SOHLH2 POLR2I IGF2BP2 FIZ1 TNNI2 TPGS1 PLPPR3 CLCNKA INO80 CFAP97 FXYD6-FXYD2
ATP6V1C2 ANKRD33B GNL1 GPBP1 FUT2 KLK9 COBL NOTCH2NLB MIB1 TMEM229A PRKCSH NOVA2 HCST BOLA2B CNOT8 ALPK3 COL6A2 VSIR EEF1A2 GRM8 GARRE1 ARHGEF40 RSPO1 PLIN4 TENT5B
MAP2K2 FBXL3 CREB3L1 PIP5K1C CHPF DOCK5 PIGO CPNE7 SPMAP1 MEI1 ZNF653 SMIM7 ZNF343 CYP2W1 DHRS7B PYDC1 ZC3H3 FZD9 BCL7B INPPL1 FKBP11 NANOS2 MSX1 HTR1D ANKRD42
CD40 KCNB1 TNFRSF10A KCTD11 ZNF672 SPINT1 B3GNT4 FAM124A TELO2 KCNJ14 ATP6V1E2 TTC24 TMEM158 STOM TIFAB ZBTB26 MAGEC2 DRC5 OGDHL UVSSA NBPF3 GFPT2 STARD3 NCAPG RERE
SLIT3 MCPH1 MRPL30 FYCO1 NPAS4 C1QTNF5 NCAPH SCX TMEM134 CYTL1 IMP4 TMEM38A VARS1 CXCR5 GNA15 CRYZ TYW3 DRD4 SMIM1 SSH1 ALOX15B ZBTB7A NEFH ZMYND8 PRR35
GPRIN3 RBX1 CDC123 FXYD7 MLLT11 CD72 LRIF1 SLC9A2 REPS1 SPESP1 ALDH4A1 UNC13B SPEG TCEA2 MAG DIDO1 TNFRSF4 TTLL11 LBHD2 NANOS3 RNF14 ARHGDIA KCNK13 ZAP70 DUSP13B
ARHGEF39 NFKBIA UNC45A PSTPIP2 DPH1 SIGLEC5 FOXL3 CACNG7 LZIC NMNAT1 ARL8A FBXL7 TMEM215 CTSE CEBPE CDC42EP4 METTL23 POLR2G GTPBP2 MAD2L1BP CCDC9 SYCP2 UNC13D BCL6B FAM81A
CORIN IL10RA DNAAF3 AP1M2 CORO7-PAM16 TTLL10 SLC29A1 MROH8 SLC39A11 MIEN1 RTF1 POLM H1-0 SLC12A8 ASMT MRAS PIEZO2 MRPL40 MMD2 PEX11A WDR93 ZNF225 NOM1 RTN2 SLC22A11
RIPK2 MCIDAS PNCK MAGEC1 USH1G ANKRD60 FLII GSDMD IZUMO4 PLCXD1 BAIAP2L2 IGFALS GAS7 CDC45 UFD1 FXR2 WHRN CYSRT1 PGBD5 RETREG3 ERLN CFAP90 TGFA TEKT2 SLC43A2
COPS3 IL34 KCNN2 TRAPPC11 RWDD4 ABCC3 NELFA NACC2 CAMK1D ITSN2 ZSCAN1 NDUFS8 ORAI2 SLC9D1 LHFPL6 SLC61A1 EIF5AL1 ZNF714 C1QC SYNGR2 CKLF TK2 CKLF-CMTM1 CYS1 FLT4
FOXO6 MAP1LC3A SNRNP35 TCP11L1 RPL6 PAX8 DHX9 PANX2 ZFP57 NIPAL3 DENND11 SENP1 DOT1L TSPAN15 RARRES2 GLT8D1 VPS26C MPC1 ZNF555 RAD21 DENND3 RABL2B PRKX CIZ1 SIRAL2
LPCAT1 CADPS2 SLC25A22 FBXL8 PRDM15 MTM1 TNF MRPL34 KCNH3 INPP5E GGTLC3 ZNF273 IST1 USP39 SELENOH DOCK1 UST SRMS EDARADD ZNF524 SPPL2A ANKRD30BL KCNJ11 TMEM150A PPP1R15B
DPYSL3 PSME2 SPACA9 PDE4C MAF1 CAMTA2 BRD1 CCND1 MRPL11 IGF2BP1 MEX3C ADCY2 APBB2 TNFRSF21 ITGB4 GABRE NPRL2 SCT AUTS2 TCIRG1 EVPL KLKB1 TMEM217 YARS1 FAM219A
GPD1 DPAGT1 DNAJC22 XKR5 CHERP ANK3 TALDO1 TP53TG5 FNDC4 PHF12 ASB1 KDELR1 KCTD7 WDR59 SYT5 PCK2 CGB2 PPP3CA SLC26A6 CT45A8 MESP2 E2F2 KYAT1 LRRC38 SMIM10L2B
POTEC CUL3 GRSF1 CENPX SFTPA2 PPP1R13L CD63 SAA2 PPTC7 ETV4 THSD7B HSPA12B CEP72 NR6A1 MANSC1 RRAD STAP2 ADI1 CPNE1 CXCR3 KLF10 PLPP4 ZNF280C NCS1 CACNG8
SORBS1 NSMCE1 UPF3B ACP7 ERCC8 NDUFAF2 IKBKB TNRC6A AMIGO2 RAB40B CENPVL3 TRIL TRNAU1AP THOC6 NFKB2 KIF3B ELAPOR1 CYP2R1 MYOZ1 RREB1 CENPS-CORT SYNPO PRSS50 POLRMT SERPINF1
CIP2A SENP3 SAMD10 B4GALT5 CILK1 LRIT1 ERFE PNPLA3 MTIF3 EEF1AKMT2 EPHA2 SMIM3 FAM162B NECAP2 DUSP5 ODAD1 SH2B3 NOCT SHC1 CD70 KMT2C TPK1 CHRM4 GALNT6 TMEM258
FOXP4 SLC27A6 OR1A1 DDOST KCNT2 C1QL2 COL7A1 DNMT3B INPP5F RNF39 PCMTD1 SPRED3 AP1S3 MYO19 SULT1A3 MYCBP2 HM13 LIPT1 TSGA10 ELFN2 USP24 KLK1 ZNF675 MESP1 SPRR1B
VWCE WDFY1 ASB10 TP53 CDHR5 TSKS KPNB1 DSC3 CDH15 EGFL8 GGNBP2 FAM131C FAM204A CRK CSTB AAMP HHIPL1 SH2B2 DCAF16 SETD1B ATP8B2 STXBP3 ZC3H7B CARHSP1 ZFYVE9
CAMKK2 PLBD2 SYTL3 SPDYE6 SLC25A48 SCYGR8 UBAP2 INKA1 DPYSL5 TANGO2 GYPC AHCY SCAMP3 SETD6 SEC31B DARS1 CCDC92B F13A1 CA5A SLC29A2 RALGDS UEVLD MISFA STING1 ARSG
ANKH TINCR NWD1 ARHGAP12 ZFP36L2 SEC14L1 ERGIC1 NKIRAS1 CCM2 KREMEN2 NICOL1 EHMT2 JMJD6 TUBGCP4 TSSK1B DHX30 TMEM39B DCHS2 SOX8 LMF1 ALPP ZNF506 SRPX GJA4 NEK6
LONRF1 MAEA GRTP1 SYTL4 GGA1 GDNF GPC1 DIO3 EPPK1 HRH4 KY CEACAM5 HDLBP PNKD XPNPEP1 YPEL2 SHANK3 TMEM210 SLC39A2 LRRC3 MTG2 DDX1 SLC30A5 ANO9 BMP8B
FCN2 PRXL2B WNT10A RPS11 SOX18 PPM1N DHRS4L2 SELENBP1 VCAN UPK2 KCNMB4 IKZF1 POU2AF1 IRX1 SH2D3C ADRA2A SGPP2 ATP10A HNRNPH1 PRMT1 CCL24 RAX2 DVL3 ZNF789 ICAM1
WDR86 CALML5 LDHC MAGEB17 SCNN1D SFR1 PANO1 CHIA IQSEC3 COX5A NUFIP2 COPS4 NDUFAF4 SLC25A15 YIF1A ASCC2 INSL3 TSSK6 VPS72 OPTC LCE1B ZP4 CHIT1 CYP46A1 CDC42EP2
SPIDR IFNL2 COL26A1 MAGEA4 EDDM3B ZMYM2 TMEM184C SPDYE18 TAPBP BAZ1A DGCR8 HID1 TNS1 EML5 ARHGEF11 FKBP10 P3H4 THAP3 PRSS8 XKR7 ANO1 MYOCD KCNN4 CCL22 ADCK1
ATP1A4 PICK1 CCDC24 EFHD1 ZGLP1 SMIM39 G3BP1 MISP3 VARS2 TESK1 HORMAD1 ARL4D TMEM221 SLC34A3 METTL21C GSE1 CPA1 CYREN AZIN2 ZNF12 MTERF4 GINM1 AMOT OTOP2 LZTS2
CREB3L4 PXDN NAT16 CHORDC1 STRC NUDT5 MUC22 POLE2 DDX4 IRF8 CNRIP1 KLHL18 GAMT PROS1 ARL13B MIA3 SLCO4A1 ACAN TIMM21 MMP1 CASTOR2 SPDYE10 RRAS2 LCTL ZW10
LRRC75A CAPNS1 DOC2B VTA1 GIT2 BEGAIN EDIL3 ARHGAP27 GTF2F1 MLXIPL UBALD1 MOB3A KCNA6 UXS1 PIK3R2 LMAN1 MYOCOS GSTT4 SCYGR7 NFATC1 ADAMTS4 EFTUD2 FAM217B POU5F2 CYP21A2
ZNF212 PRRX2 SNX22 DEGS1 TMEM256 NUP210L GREB1L PROX1 CSTPP1 MRGBP ZNF713 RELA BMPR1A KIF20B MYO1G LOXL4 ZNF860 PRR18 STAU2 KRTAP23-1 TTC34 NKX6-2 TRABD2B SNAI1 KCNK9
DCUN1D2 BCL2L1 SHISA8 CDX1 CHD6 FBL PTGDS RPL26L1 PSMB8 APBB1 SLC41A2 TTC22 LGALS1 NT5DC2 NUP214 HACL2 CPZ UFC1 NHERF1 NAPSA MTA1 ANKRD9 ACD PKMYT1 LRRC8B
MDP1 MYLIP LRRC37B CXCL10 XKR6 CCDC188 HNF1B MCRIP2 METTL26 ACSM2A WEE2 CENPH ITM2C DENND1A ASL TMEM71 RPS6KA2 LAPTM5 DHRS7C SCCPDH MMACHC GPR156 XPO6 CACTIN KCTD19
LRRC36 MAGEB6B RBFOX3 ADAM2 OTX1 CHAC1 EHD3 CAPN14 SLC6A18 MAJIN GSTP1 SPTSSB MYH11 ZNF585B POLR1A HELZ2 CD59 SPTB HERC4 ZBTB45 CDC42EP3 MAGI2 KDELR2 ZNF724 SLC4A11
PITPNM2 P2RX2 ROM1 FGFRL1 TM6SF2 SLC25A29 NMUR1 UBE2E2 ZNF234 AGXT ADCY8 SLC67A1 HDAC2 PI3 UACA MTNR1A NDUFA7 CCDC149 SLC6A16 LTBP3 GADD45B SNU13 POTEA DOCK6 RNF224
SPMIP8 ENO3 GSTT2 ERVV-2 ABCD1 DAAM2-AS1 CCNF CALM2 ADAM10 NTN3 DNAJC18 RABEPK BCLAF3 FAM110A PTGIR ADAM19 PDLIM7 SMARCA1 KLHL35 BRCA1 GNS TBC1D30 HLA-DMB MSRB1 SYNDIG1L
FZD5 BUB3 IQGAP1 EML2 PORCN BRIP1 ZFAND3 PID1 LRRC34 LRRIQ4 INAFM2 AP1B1 LSM4 ZNF695 ARHGEF25 PPP1R3F MAPK3 TBX6 COLEC11 ZNF362 SPATA31A3 TNFRSF10D UBOX5 ZNF341 CDK17
CWF19L1 MCAM AGO1 KDM5B PSMC3IP LRRC55 KHSRP NUP54 ZNF442 CIDEA NHLRC1 NLRC3 TEKT4 SLC2A6 PSME4 ACYP2 STK25 GALK1 RWDD2A TM6SF1 DNAJA3 CAMK2G ABTB3 BLCAP RWDD3
LRIG3 NELFCD ATP8A1 CD99L2 BAHD1 HDAC7 BIN3 S100A13 C1QA SMARCA4 CDON GLE1 CCDC18 NPTX2 DNPEP ANKRD54 SEC61A2 BAZ2A RASAL3 ZER1 PMEPA1 TUB OAS2 CATIP MFNG
UTP25 IKZF4 METAP1 HCRTR1 SNTB1 NPAP1 FGF1 TSPAN3 AMACR EPHB4 PSMA7 PIGS LAMP3 INF2 UTF1 SHLD3 UNC13A HMGA2 ZNG1F PATL1 TOM1L2 SLC39A13 GPR108 PLK3 PCDH12
FCMR TESC TMEM213 DEAF1 TUBB4A RUSC2 HCAR2 PRPF38B HECA FIGLA LRRC4B PLXNA3 PWWP2B ELP5 ALKAL2 DLGAP2 SLC68A1 HIGD1B PPIL6 KIF1B TMBIM1 TREML1 BTC CETN1 MECP2
LRATD2 TMBIM6 LRRC37A3 SLC15A4 SLC25A4 SLC8A3 SHROOM4 HS3ST2 JDP2 CYP3A7-CYP3A51P GAL3ST3 SCARB2 HHIP CD302 NFX1 NCDN HYI LHFPL3 CRISPLD2 CEP43 SELENOW EIF5 VRK3 CCDC9B TLCD1
TEDC2 NUDT8 CD24 UNC5A CRYGN AGPAT3 AK1 PLD2 CHTOP RMND5A LINC02560 DBN1 TUBA1C CYBC1 RGPD6 NKX6-3 MORN1 POM121L12 BCL2L14 SLC30A3 INSYN2A FAM163B ARHGEF37 DONSON DUOXA1
TRAF6 NF2 BPIFB3 IGSF21 YES1 PTCH1 PELI1 NBPF20 VPS28 HSD17B4 NR2F6 GRIK5 CNIH3 SH3BP5 SNUPN SULT1C4 GRIN2D PREX1 ZMAT1 SLC38A1 EPX TIGD2 CRTAC1 MMP24OS TMEM235
GNG12 OR2A4 HRURF PAEP PCLO FOXN1 LRRC8C DMAP1 TMEM116 HYAL2 PITPNM1 TFAP2C BACE1 NRP2 HIF1A ANKRD13D GLS2 EGR1 CD79B POTEI TLX3 ZNF324 POTEG TRPV3 DDX50
VSIG8 SORCS2 PHPT1 ZNF652 EPOR LMTK3 EEF1AKMT4-ECE2 LGR6 NDST3 SLC52A3 TBL1Y TBC1D3I OLA1 GOT2 HELZ TMEM217B SIPA1L3 ITGA3 PPP1R13B TBC1D3G DUT-AS1 THRB TMCC3 SPEM1 CCDC43
FGF6 CSPG4 WDSUB1 IFT80 TXNL4A USP17L7 CLASP1 IRAG1 HSP90B1 PILRB SRSF4 RHBDL1 CFB PLXNB2 RPS6KA5 APP LYPD3 LYPD2 INSR TMEM243 TSPAN31 G6PC1 ADCY1 CHMP4C MED29
SMCR8 TOP3A RETREG1 UBE2S LRRC71 ESX1 CXCR4 BCL11B TLR5 ADAMTS20 TLE2 CHCHD6 ZFP36L1 RBM26 SP8 LLGL1 SGSM2 ZFAND1 RASGRP2 RIMKLA PRR33 SFRP2 CCDC8 POLR1G POLG2
GNPDA1 DUSP8 H3-3B FAM89A FCN3 CORO6 HOOK3 TPTEP2-CSNK1E TPM3 PTPN7 BHLHA15 HEMK1 CLCN1 CCNL2 NEIL2 CDC20B LRRC49 THBS3 SCN4B SURF4 RBMXL1 KYAT3 ZC3HC1 PEA15 DPP3
CYP7B1 ICA1 IKZF3 SERP2 SKIDA1 NMI BPGM VANGL2 FIGNL2 TFIP11 LDHAL6B PTGS2 KCNAB3 CASP4 LRG1 DMRTA2 PPP6R2 RAMP2 SIGLEC1 GAS6 HNRNPU SLC6A1 VWF CAMTA1 ZNF324B
TMEM214 BTBD19 ZNF260 MRPS23 RNF228 FBXL15 SRL P4HA1 ETV3L PSMB11 LIMK2 TUBB6 EVPLL ASRGL1 STAM KLHL25 ZFTA TIMM13 CCZ1B CHST15 CHAF1A CENPVL2 MIDN ESPL1 PVR
PPP2R2A XPNPEP2 OVOL3 SH3PXD2A AMELY ARHGAP24 VCAM1 KRI1 LARP6 ERAS CHST14 SCAND1 IQANK1 GPSM1 SECTM1 TET3 THBD QPCT HARBI1 CASP14 NRAS OR2I1 ZNF222 POU3F4 NRBP2
NDUFA2 TNFRSF10B GTF3C6 ZNF100 CCDC148 PKP4 TARS3 SEPHS1 CELF6 FYN RTL8A IL27 RFLNA POTEF P2RY8 MOCOS GML EPN1 STK39 CSF2 CEACAM20 SLC37A4 ZMYND12 ANOS1 S100A8
COL16A1 PKN2 PTGER3 PKP1 MUC4 AKAP11 CBFB ADGRD2 LEF1 CHAMP1 CKS1B RNF208 SPATA31E1 SLC22A6 CD80 SOX14 SLC29A3 IRGC NTN4 MCTS2 ELAPOR2 FBXL6 SLMAP KRTAP10-5 WDR12
EXTL2 SLC30A7 ASPHD1 TNIP3 MUC6 MBL2 RASGRP4 SH2D3A BCL9L ALG1 NAGPA BATF AZIN1 GRM2 TNNT2 PTGR3 LTA SDF4 PDE4A ITPA SRSF3 NOG CCER1 SLC17A9 TMED7-TICAM2
HNF4G FEN1 MEGF8 FAM171A1 SPDEF EPCAM CACNA1H CCDC102A MAPDA GATAD2A TFF2 KCNS1 NR4A3 TRIM63 COX7A1 DSN1 ZNF394 AKIRIN1 IRF9 AGPAT2 MLXIP ADAMTS2 SMAD2 STON2 ADNP2
C2CD4D SS18 MBD6 TPST1 PLEKHA3 AKAP6 FAM78B DCANP1 PPP2R3B TNFAIP1 IFT20 PHYH HYAL3 NAA80 NDUFA13 LAPTM4B CCDC175 PLCG2 KCNK10 CA10 SSTR2 TULP2 DENND4B TMEM54 COASY
NSUN6 ARL5B MCC METTL27 RPL28 CTSB ZNF598 NPW KRT79 IGF1R SETD9 EMP2 ZNF395 SKOR1 LIM2 PLEKHG4B NAIP METTL22 LIMS1 PABPN1L NDUFAF1 CENPT TLL2 L3MBTL2 NRF1
ZBTB21 KAT6B LRRC23 PCNX3 CERCAM XPO7 PTX3 FLOT2 ZKSCAN2 PRICKLE3 GRN ARSJ RFNG C1QBP PTGER1 CACHD1 KLK14 YME1L1 ZNF774 ZNF205 VAMP2 FGF22 PLA2G3 TIPE1 ARIH1
DNAAF2 HSP90AB1 PSMA6 VAMP7 TMIE LYPD4 DMRTC2 RAB39B DDIT4 ZNF707 MYOD1 PTGES3L-AARSD1 PTGES3L RUNDC1 PRIM2 APOBR VSX1 CAV3 TIPE2 TNFAIP8L2-SCNM1 DPP4 RIMS3 ARFGEF3 DUSP22 ARHGAP1
AKAP9 CCDC152 PIH1D1 PLPP1 ITIH1 PCDH8 FGF18 ARF4 MEGF11 CHCT1 CYRIA GREB1 METTL8 DGKH RANBP9 SFTPD HROB KIF1C-AS1 ZNF92 CIMIP3 FAM163A H2AB2 SCLY GIMAP5 NPAT
ATM PGPEP1 RGN NXF2B PAQR6 SRGAP2 CYB5R3 MKI67 ALX3 BRMS1L AVPR1B SCGB2A2 STT3A TIMP2 PTF1A BAZ1B ZNF785 BAIAP3 SPICE1 ARVCF SULT1A4 RPS24 ST3GAL3 ZBTB16 DPH7
PCED1A CD9 CATSPERD HPN ACSBG2 DIPK1A MRPS7 MYO3A TGM7 PARP6 KRT78 ZC3H6 MT1F GPR27 COX19 RIBC2 SMC1B RGL3 MAP3K8 COPA IFITM5 ZNF318 HTR6 PRCD NEK5
SALL2 ACTRT2 DECR2 ETV6 CEACAM4 SYT13 MSH6 CPLX3 DDIT3 TRIM6-TRIM34 DIP2B CFHR2 TEN1 FAM20A NANOGNB RFXANK KCNT1 TRIM24 OR8S1 ACOXL CYB5R2 ZNF319 ATXN10 SHD TPSD1
ZNF436 MAVS ABCG4 PDHX GASK1A GABRG3 GNAS LNC-LBCS RBAK-RBAKDN NSMCE3 PIGL SYMPK TAC4 PAK4 GIT1 SLC6A12 KAT5 MAGEB6 LOC107985101 RNF222 ZNF383 CRABP2 ATP6AP1 HLA-DQA2 ZBTB17
TEX2 ZNF91 ANO4 ZNF625 WARS2 ODF2 NFATC2 FOXD2 PABPC1 SAMHD1 NBPF1 RNPEPL1 GPR37L1 XRCC5 GJB6 TMEM268 BGN CYB5D1 MAST3 CTXN3 GIGYF1 SH3RF3 SERBP1 TSNAXIP1 RANBP10
LIMCH1 H2BC4 IFNAR2 PIGG ZNF721 MED15 FAF2 NLRX1 SPDYE8 PTAFR TLCD3A CIMIP2A CCDC80 UPK3A NFAT5 BYSL MED20 SKI PRORP C1QTNF8 ELANE MRPL45 TEX13D ARID3A SLC66A2
TAB1 EPHX1 CD46 ATP2A1 ZBED3 MAGIX S100A4 S100A3 PLPPR4 RHBDL2 LMNB1 RCE1 EVL RAB4A-AS1 CLDN6 PSMD4 CAVIN3 UNC45B DNAJC16 CACNG5 SLC12A9 MCOLN2 RPS21 KIF21A RANBP2
RASL10B IFNL3 TNFRSF13B IFT54 FXYD5 RSBN1L ZNF32 GRM4 PRSS38 SPON2 MOSPD3 CCDC184 SLCO3A1 GAPDH GDF9 ACTN4 UQCRC1 EXOC3L4 KRABD3 ZNF347 PTPRE PMIS2 TMEM115 UQCR11 CDHR1
GLTP EPHB1 CR1L MRPS2 EIF3G GPX4 FAM237A WNT1 NKX2-6 IQCE BTBD2 DCPS KRTAP10-6 EBLN1 RNF207 ADCY6 ERBB4 APBA3 MMP21 TEFM CEACAM21 CIMAP1B NBEAL2 COX8A RPS28
RDH13 FGD2 TRMU CYP26B1 ZNF444 KCNJ4 FKBP15 SDCBP2 SMPD1 MIA ABTB1 EPHB2 HACD4 RCC1 ZNF723 MAML1 RAB42 CRAT STOX2 SQSTM1 ERMAP DNASE1L1 NR1I3 HOXA13 NUPR2
FBXL19 TOR1B ADAP2 PLCH1 URM1 MANEAL ZNF813 G6PC3 MATCAP2 TIMM10B ARFIP2 SPHK1 POLR3A RASL10A GSTM4 SEC14L2 LOC101928965 ACO2 INTS10 SPRN IL10 GLRA2 GGA3 PTMA CA9
MID1IP1 IRAK1 CPSF3 SLC35B1 CDX2 RHOB FN3K PLCH2 C5 MYLK3 RAB30 LMTK1 UBL5 FBXL12 ACKR4 IRF6 LILRA4 GP6 FAM162A RBP7 YRDC AGFG2 TMEM50A RSRP1 DNAH7
TMEM120A KRTAP5-11 CUX2 SAAL1 COL11A1 HAUS2 PAX3 PMPCA ENTR1 ZNF726 PINLYP CRIPTO3 IL22RA1 RITA1 KRT15 FANK1 DHX32 KRT72 GSG1L DMXL2 SPDYE2B AP3D1 SPDYE1 SPDYE2 CDH9
ZDHHC3 MMEL1 UBE2L6 ZNF292 AFAP1L2 CCNE1 GSKIP ZNF19 CATSPER4 UPF1 SLC9A8 KLF12 CGREF1 CDNF IL6ST GAB2 ANKRD28 EME2 ZNF878 SPATA31A1 SPATA31A7 SPATA31A5 SPATA31A6 DAG1 PAIP2
P2RY2 BLMH PTPRA SNRPE PSME3 WIF1 CSTF2 PTPN11 DOCK8 PYGO1 JPH4 CYP2A13 TPBGL EIF3A QNG1 EIF3L TPI1 PPHLN1 YAF2 IL7R UBB LTO1 GPAT4 LHX1 SMIM38
CD68 TMEM132C ELF3 FZD8 OGA EMC10 STK32A HIP1 ITPR1 PHIP LAMTOR4 ADCY4 CST11 LY6G5B FAM227A ZNF197 EPHA6 TMEM88 PTPN18 RFK FREM3 USP43 ANGPTL6 FAM89B SHC2
SCARB1 ZDHHC1 WLS LHX5 SLC52A1 TTF2 WNT8A MIOS TENM3 OR1L1 FAM240A OR2G3 MYOM3 FANCA PIK3R3 VPS16 GET3 KDM4A YTHDF1 EEF1G MEGF10 DLK2 DUSP9 MDGA2 ZNF682
CACNB2 NIF3L1 RAD23B SUCLG1 SOWAHD TRABD EMC4 KRTAP12-4 NALCN AGTRAP TSC22D4 KRTAP10-7 TRDMT1 NFKB1 TECPR2 CINP ADRM1 MKRN2 GTF2H4 LRTM2 COL12A1 SLC25A3 PHYHD1 GPR153 LCMT1
GSR CLIC4 HLF SIRT2 SYNC REEP2 ERICH5 SAMD5 HYKK PCP2 PGM3 TEX10 ID1 SGMS2 SPAG4 LRP3 COL18A1 SDR9C7 CDK12 PLXNC1 TYMS WFDC8 KPNA6 SLC35E2B PYCR1
POLR2J2 POLR2J MRPS34 ENTPD6 ADIRF HCAR1 VPS54 RAB23 CCDC28B INTS8 CCDC68 BZW2 CSNK1E JAZF1 KCNQ2 GNA11 CCDC73 ABHD17A ADCY7 FEV ADM2 ZNF461 FBH1 PSMG2 TANC1
PTPN6 COL8A2 KIF22 TMPPE GLB1 ARL15 F2RL3 FAM185A NCK1 CSTF2T LMO2 DUSP4 RPL7A MED22 RTEL1 STMN3 KLHL5 CELF1 NDUFS3 CCKBR ACTL10 A3GALT2 LNPK CLNS1A DENND1B
SLC25A14 ARSL DEGS2 KCNB2 PRKCD ZNF418 C2CD2 SLC5A8 THOC3 F2R L3MBTL4 HEBP2 RNASET2 VSTM5 HPS6 BCAR3 CCDC22 PTPN3 PALM2AKAP2 MMRN2 ERG28 MYRF MUTYH TRIM58 CTSF
ADAM11 UBE2Z ZNF836 ZNF8 ZNF845 SLFN14 PPP2R3C RIPPLY3 TSR1 FAM76B HOXB13 PROKR1 PHF24 MICAL2 ATP11A PARD6A KIF11 IDE NADSYN1 DHCR7 CIB4 PDIA2 SLURP2 VSTM1 TMEM161A
P3H2 LSMEM2 CLASRP PIRT IFNLR1 FBXO31 EPB41 ZNF101 DDX56 ZNF329 DYNLT1 MAPK14 MYO5C APOBEC3D DDX3Y C1QTNF12 BNC1 PFKFB3 XKR8 ZNF3 BORCS7 ADD1 TMEM63A PEMT CSNK1G1
FAM47A ANAPC4 CANX RAD54L PARP9 TEKTL1 UBA52 MSANTD2 DCUN1D5 EIF2D MUC20 IKBKG LASP1 ATP1B3 MCRIP1 RIPK1 RACK1 SHLD1 RFFL KIAA0040 TUBB2A USP44 GNB1 CCDC97 OPRD1
KDM2A UBA2 DPYSL4 RORC POU6F1 NAT14 NANS ASIC4 OGFRL1 RPL26 ADGRA1 BCL7C RARS1 SET TPSB2 GBA2 PRCC SPO11 MYO5A ACTC1 ZNF616 NDUFAF5 U2SURP ARL5A MCM8
TMEM132D KCNQ4 UPP1 PDE6G MVB12A BST2 RGCC OR6F1 MKNK2 ZNF556 ETV3 CDK3 HEATR6 LDHD KCNMB3 MEF2D SPATA2L KLHL3 ACP6 FOSL1 WDR90 PCDHGA7 SIGLEC11 RNF40 PMF1-BGLAP
ZNF575 KCTD20 PXT1 GPATCH4 ACCS MGAM2 CYB561 SPINT2 PRR5 RPS6KA3 TRPC4 RGS16 DRD1 MARCHF9 TRIP10 DALRD3 CRY1 TMEM229B POLD2 BAG4 LSM1 HSPB2 SIAE PLAAT5 WASL
UTP14A CTCFL RGS7 SLC5A11 NDUFB2 PRSS57 NASP TMPRSS9 NDN NLGN3 TFAM ZSCAN10 MYL11 TRAP1 MON1B IMMT TRABD2A ANKRD34B HOXA9 PRR14L OR52E6 FASLG PHF14 SKAP1 ARGFX
PLA2G6 INPP5B CYB561D1 MTMR9 THOC7 NR4A2 MAGI1 DUSP11 LDLR CSF3 ESR2 H3C13 EPB41L4B DAGLB MUC5B ZNF623 UBE2H HOXC5 ANKRD44 APOE SP7 CCDC124 FUOM BCS1L LIMD2
